GO term: mitochondrial respiratory chain complex I assembly
Species: Candida albicans SC5314
Database: Gene Ontology annotations
Description: The aggregation, arrangement and bonding together of a set of components to form mitochondrial respiratory chain complex I.
Identifier: GO:0032981
Synonyms: mitochondrial complex I assembly; mitochondrial NADH dehydrogenase complex (ubiquinone) assembly
Parent terms: is a NADH dehydrogenase complex assembly; is a mitochondrial respiratory chain complex assembly
Aspect: biological process
Evidence codes: IBA biological aspect of ancestor; IEA electronic annotation; IMP mutant phenotype

Genes annotated directly (6):
- CAALFM_CR00340CA (uncharacterized protein): acts upstream of or within, IEA | involved in, IBA
- NUO1 (Nuo1p): acts upstream of or within, IMP PMID:25801605
- CAALFM_C302190CA (uncharacterized protein): acts upstream of or within, IEA
- NUO2 (Nuo2p): acts upstream of or within, IMP PMID:25801605 | involved in, IBA
- NDU1: acts upstream of or within, IMP PMID:33720927 | involved in, IBA
- CAALFM_C502990WA (uncharacterized protein): acts upstream of or within, IEA | involved in, IBA

Genes annotated directly: involved in, IBA (8):
- CAALFM_C101010WA (uncharacterized protein)
- CAALFM_C109020WA (uncharacterized protein)
- CAALFM_C200810CA (uncharacterized protein)
- CAALFM_C206750CA (uncharacterized protein)
- CAALFM_C301120WA (uncharacterized protein)
- CAALFM_C303340CA (uncharacterized protein)
- CAALFM_CR07200WA (uncharacterized protein)
- FESUR1 (Fesur1p)
